# HOXB2 (homeobox B2)

Organism: Homo sapiens
Source: ChEA3 tissue library, heart
Content: genes co-expressed with the factor in samples of this tissue

Co-expressed genes (300):
MRPS6 CACFD1 HOXB3 SLC37A4 ORAI3 APOBEC3F BCRP3 PHKG2 PRRT3 TRIM17 ZBTB45 GPR162 SELENON SSPOP CYSRT1 ALKBH6 HAUS5 KCTD13 KAZN CCDC33 LRRC74BNL FAM86C1P RBM4B ZNF232 NBDY
IFT70B MED27 KDM4D ZDHHC4 BRD3OS FAM86B1 OGFOD2 TMEM128 EMC9 ZNRF2P2 DOC2GP FADD TEN1-CDK3 ZFTA KCNN2 SORD KRT8P3 EIF4E2 RNF26 MYG1 LMNTD2 MAZ FTCD TBC1D26 ODF2
UBE2L3 EEF2KMT FAM86B3P DONSON SLC50A1 KHDRBS2 SLC12A5 ZNF174 SYNE4 UNC119B GFER WDR77 GFOD3P AC241585.1 ENPP7P1 GPN1 ANKRD13C-DT CFAP20 KDM8 TMEM102 MLLT11 CLUHP3 YAP1 SH3BP1 USP10
RAB40A FAM86EP FAM187A MYADM MAPKBP1 BCRP2 STRIP1 SORD2P CENPBD1P CCDC157 SLC22A31 EBPL BAALC BEST4 NAA60 EXO5 CROCCP2 INCA1 METTL17 ST7 ERVK3-1 RITA1 APOBEC3B SMIM10L2B CFAP410
OR7E12P ZSCAN32 BET1L ALX3 OIP5 RP13-726E6.2 NUDT14 FAM53C SUV39H1 SLX1B TMEM191B SLC9A3 HSPA14 KCTD14 RP11-113C12.4 CRISPLD1 MST1P2 PCBP2 PDXDC1 PHF24 CDK2 ARMH1 DNAAF19 NSFL1C AC010980.2
RAB42 FAM86HP ZCCHC18 STPG4 ZC3H10 POLR1H MDP1 PGA5 KLRA1P ABHD16A ZC3H12B FRMPD3 ATG9B RAMAC ATG101 FABP7 ZNF816 IQANK1 AP000347.4 SEMA4G FAM86DP EIF6 FAM216A ERICH2 ARMH4
CTD-2116N17.1 SLX1A C3orf80 TMEM191A RPP38 TRIOBP KTI12 OVCA2 DIPK1B RIOX1 CTC-281F24.5 BCR ARMC5 MRPL36 LRRC37BP1 ZKSCAN7 GRM3 SERGEF POMT1 CAPN5 CDK3 RCN1P2 DCP1A DGUOK BPHL
FNDC10 HDAC3 NBPF3 IQCH TRPV6 GLYCTK FAM231D RP11-496H1.1 CCNF OS9 CHRNA5 EAF1 ATP2C2 DNAAF4 ABCC6P1 RASA4CP CHRM1 TMEM254 EIF2B2 RP11-574K11.31 AC213203.1 MLEC ZNF761 FUT4 ANKEF1
MPDU1 PIGBOS1 Z97634.3 MTA1 MGAT2 NOL12 API5 PNOC GPR61 TZMP1 SERHL2 PCED1B ATXN7L3B PLCH2 UCHL3 C5orf34 AC245100.1 CARHSP1 MRPS31P4 SLC30A5 TRPM5 KCNE2 PAX9 MSH5-SAPCD1 RP11-261C10.7
EIF4ENIF1 TTC36 ERLEC1P1 CYP27B1 SLX4 SERTM2 HOXB7 CENPN ARL2BP SAXO2 ADRB3 PARG OR7E14P RP11-307N16.6 RP11-465B22.3 ZNF629 MRPS2 FAM86FP MEAK7 JMJD8 PRMT5 PRKAB1 GOLGA2P10 PRIM2 C20orf204
RP11-108M9.5 BAGE2 HSD17B6 RP11-453E17.3 EFS RP11-27I1.4 PGA4 FGF11 WHR1 PDPK2P ZNF316 ATP6AP1L AGAP14P CERS2 ALPP AC025335.1 OR7E13P C10orf143 MCRIP2P1 RP11-123K3.4 RIPK4 BMS1 ZDHHC8BP THTPA ASCL5
RHOXF1P1 PPIEL GTF3C2 TUBA1B GNPNAT1 RHEX FKBP4 PTPN9 RP11-1277A3.2 ATP6V0D2 ANKRD18CP ALG1L2 GLUD1P3 KCNE5 GS1-259H13.13 DCST1 TSTD3P NBPF11 SLC25A1P5 ZNF341 VPS11 SMURF2P1 DDC AMZ1 UGT2B11
